Compounds and their targets, Probes & Drugs
Organism: Homo sapiens

PD190793: SCN9A (biochemical pActivity 6.66)
PD190928: SCN9A (biochemical pActivity 6.66)
PD191068: SCN9A (biochemical pActivity 6.66)
PD191193: SCN9A (biochemical pActivity 6.66)
PD189672: SCN9A (biochemical pActivity 6.66); PPARA (biochemical pActivity 7.06; cellular pActivity 8.1); PPARG (biochemical pActivity 6.3; cellular pActivity 8.1)
PD189079: SCN9A (biochemical pActivity 6.66; cellular pActivity 6.66)
PD189818: SCN9A (biochemical pActivity 6.66; cellular pActivity 6.66)
PD189846: SCN9A (biochemical pActivity 6.66; cellular pActivity 6.66)
PD190097: SCN9A (biochemical pActivity 6.66; cellular pActivity 6.66)
PD191858: SCN9A (biochemical pActivity 6.66; cellular pActivity 6.66)
PD191981: SCN9A (biochemical pActivity 6.66; cellular pActivity 6.66)
PD191620: SCN9A (biochemical pActivity 6.66; cellular pActivity 6.92); SCN5A (biochemical pActivity 5.7; cellular pActivity 5.7); CYP2C9 (biochemical pActivity 6.6)
PD189645: SCN9A (biochemical pActivity 6.67)
PD189684: SCN9A (biochemical pActivity 6.67)
PD189511: SCN9A (biochemical pActivity 6.68)
PD190801: SCN9A (biochemical pActivity 6.68)
PD190802: SCN9A (biochemical pActivity 6.68)
PD191071: SCN9A (biochemical pActivity 6.68)
PD191072: SCN9A (biochemical pActivity 6.68)
PD191203: SCN9A (biochemical pActivity 6.68)
PD189682: SCN9A (biochemical pActivity 6.68); SCN5A (biochemical pActivity 5.24)
PD189878: SCN9A (biochemical pActivity 6.68; cellular pActivity 6.68)
PD191706: SCN9A (biochemical pActivity 6.68; cellular pActivity 6.68)
PD192300: SCN9A (biochemical pActivity 6.68; cellular pActivity 6.68)
PD189973: SCN9A (biochemical pActivity 6.68; cellular pActivity 6.68); SCN5A (biochemical pActivity 5.99; cellular pActivity 5.99)
PD188989: SCN9A (biochemical pActivity 6.69)
PD190179: SCN9A (biochemical pActivity 6.6; cellular pActivity 6.59)
PD190510: SCN9A (biochemical pActivity 6.6; cellular pActivity 6.6)
PD191528: SCN9A (biochemical pActivity 6.6; cellular pActivity 6.6)
PD192243: SCN9A (biochemical pActivity 6.6; cellular pActivity 6.6)
PD189884: SCN9A (biochemical pActivity 6.7)
PD190564: SCN9A (biochemical pActivity 6.7)
PD190921: SCN9A (biochemical pActivity 6.7)
PD191311: SCN9A (biochemical pActivity 6.7)
PD189981: SCN9A (biochemical pActivity 6.71)
PD189003: SCN9A (biochemical pActivity 6.71; cellular pActivity 6.71)
PD191662: SCN9A (biochemical pActivity 6.71; cellular pActivity 6.71)
PD192357: SCN9A (biochemical pActivity 6.71; cellular pActivity 6.71)
PD189311: SCN9A (biochemical pActivity 6.72)
PD190798: SCN9A (biochemical pActivity 6.72)
